# FOXN2 (forkhead box N2)

Organism: Homo sapiens
Source: ChEA3 tissue library, circulatory
Content: genes co-expressed with the factor in samples of this tissue

Co-expressed genes (300):
RC3H1, ETNK1, CNOT2, MMS22L, MDM4, MORC3, CTDSPL2, ALG10B, ZNF273, HACE1, PAPOLG, PTBP2, TNRC6B, STXBP4, SPOPL, PIAS2, ZNF382, ARIH1, ZNF493, NAPG, GDAP2, LCOR, RUFY2, ZNF891, ZNF611,
DENND6A, CTCFL, PDS5B, ZNF780A, MRPL42, PTBP3, ZNF200, INO80D, N4BP2, FMR1, SUZ12P1, HECA, TRIM38, PTEN, SLC35A3, SP3, ASPA, ZBTB25, EPS15, RAPGEF6, ZNF765, CEP57L1, ACAP2, PPP1CB, DNAJB14,
CA5B, ASB3, TOR1AIP2, RP11-307A17.2, RBM12B, FNIP1, TTC39B, ATP6V0A2, BRWD1, MCF2L2, ZNF451, GPR83, PGBD4, SLC24A4, CATSPER2, NPFFR1, FBXL20, SLC30A2, MGA, C5AR2, GPLD1, ARL17B, MSL2, ATAD5, ZNF101,
CHD1, PATL2, SMAD4, HYCC2, HLA-DQA1, TOGARAM2, ZDHHC21, ZNF826P, ZNF28, TMEM236, DCUN1D1, ZNF788P, VPS13C, EXOSC6, ZNF224, ZNF546, RO60, MCM9, POLK, ANGEL2, CCSAP, ZNF566, TYW5, MATR3, LIN7C,
CA5A, ZNF37BP, LIN54, KIF6, ZNF234, SERINC5, HAPSTR1, METTL8, NAPB, SEPTIN14, CROCCP3, DCP2, KAT6A, KRABD5, GLB1L3, MPHOSPH9, ATAD2B, MED13, CTC-281F24.3, ZNF264, AVL9, ADGRF1, ZBTB20, NANOG, TBL1XR1,
KIR3DX1, POC1B, TRIM33, RP11-386I23.1, ABRAXAS1, SIKE1, PDE6A, ZNF674, RBPJ, THAP5, FOXL2NB, INPP5B, HELZ, CSMD3, TMEM33, SCAI, ZNF969P, SAG, FZD3, PTPN4, SMAD2, PDE1B, ZFAND4, CHRNA7, TAOK1,
FAM221A, PHC3, RSKR, SPN, CD38, SAR1B, SFT2D2, EXOC8, LNPEP, ADCY2, NHLRC3, ATXN3, ZNF714, MBTD1, C12orf60, PTAR1, ZFYVE16, XRN1, PALS2, ZNF383, ZNF568, KCNA7, LRRC74B, ATE1, NT5DC3,
ZBP1, KCNV1, FRRS1L, HSPBAP1, CYP3A5, FAM227A, SLC30A4, POU2F1, KLHL33, DR1, RSPRY1, TRIM13, SLC35E3, DICER1, SCLT1, CEP97, EML6, GTPBP10, DGKH, ARK2N, YOD1, PHIP, C16orf54, RNASEH2B, CARF,
ZNF440, SFXN2, SEC14L6, AEBP2, HELB, CLEC7A, ZDHHC15, TMEM168, ZNF557, OPRD1, LYRM7, STK4, CTD-2311M21.2, DLEU1, BRAF, RREB1, RIF1, MTHFD2L, ZNF660, RGR, AFG2A, EIF4E3, ZNF780B, MOB1A, RP11-111M22.2,
DMAC2L, RP11-10O17.1, CNTLN, CTD-2245F17.3, RPS4XP5, ZNF527, DGKE, ERBIN, UBXN2B, RICTOR, CEP152, RP11-226E21.4, ZNF665, AGO3, CENPC, DCAF16, EFCAB6, USP15, FBXL4, OTULIN, SNX27, WHAMMP3, ZNF736, FGD4, ZNF426,
SRGAP3, ZFX, TCEANC2, SMYD4, SLC25A40, RRN3P1, MED17, ZNF562, METTL21A, TLK1, NSD3, TFAP4, ZKSCAN3, ZBTB10, TMED8, NPAT, PDE12, SMCHD1, ZNF713, TAS2R30, PTGR3, CACUL1, LCLAT1, NUGGC, HYKK,
PIK3C3, EYS, KANSL1, AKAP5, PLA2G2D, ZNF675, GPALPP1, RP11-455G16.1, SMG1P1, LHFPL5, RPS6KA5, AC010287.1, RNF149, RFTN2, KIAA0825, ATRX, PGGT1B, UBE2D3, ZBTB44, ZBTB37, CEP43, ODF2L, TRMT9B, XRCC2, USF3
